PMC2518463 F2
Homo sapiens, Enrichr library PFOCR Pathways 2023

Study: PMC2518463
Set type: genes read from a pathway figure of a published paper
Resource: https://pfocr.wikipathways.org/

Genes (9):
- KIT (KIT proto-oncogene, receptor tyrosine kinase)
- JAK2 (Janus kinase 2)
- FYN (FYN proto-oncogene, Src family tyrosine kinase)
- BTK (Bruton tyrosine kinase)
- STAT1 (signal transducer and activator of transcription 1)
- STAT3 (signal transducer and activator of transcription 3)
- LYN (LYN proto-oncogene, Src family tyrosine kinase)
- CRK (CRK proto-oncogene, adaptor protein)
- GRB2 (growth factor receptor bound protein 2)
